# alpha-2A adrenergic receptor binding

Organism: Danio rerio
Source: Gene Ontology annotations
Aspect: molecular function
Evidence codes: IBA biological aspect of ancestor

Binding to an alpha-2A adrenergic receptor.

Genes annotated directly (1):
- aplp1 (amyloid beta precursor like protein 1): enables, IBA

Identifier: GO:0031694
Parent terms: is a adrenergic receptor binding
